pericentric heterochromatin formation
Arabidopsis thaliana, Gene Ontology annotations

The compaction of chromatin located adjacent to the CENP-A rich centromere 'central core' and characterized by methylation of histone H3K9, into heterochromatin, resulting in the repression of transcription at pericentric DNA.

Identifier: GO:0031508
Synonyms: centromere chromatin silencing; centromeric heterochromatin biosynthesis; centromeric heterochromatin formation; centromeric silencing; chromatin silencing at centromere; heterochromatic silencing at centromere
Parent terms: is a constitutive heterochromatin formation
Aspect: biological process
Evidence codes: IMP mutant phenotype

Genes annotated directly (1):
- VIM1 (Zinc finger (C3HC4-type RING finger) family protein): acts upstream of or within, IMP PMID:17242155
